Organism: Homo sapiens
Source: Enrichr library Rare Diseases AutoRIF ARCHS4 Predictions
Set type: genes associated with a disease
Resource: https://amp.pharm.mssm.edu/geneshot/

Genes (200):
BCL2L1, SLC38A3, NR0B2, FTCD, KAT2A, PROC, GJB1, COASY, KHNYN, PLCG1, ITIH2, MAN1B1, BSG, SMLR1, F5, TMEM63B, SLC26A1, OGFR, FOXP4, LSR, C2, HPN, PDIA4, POLRMT, SURF4,
F7, ETV4, COL18A1, SLC12A4, TPD52L2, TF, PPP6R1, GLUD1, ABCC2, CUL7, ATRN, EPS8L2, DUSP9, UGT2B10, P4HB, AHSG, GLTPD2, SMPD4, FREM1, DQX1, AC005077.14, HLF, AKT1, SERPINA5, NEU4,
BAG6, LRP5, SERPINA11, F11, ASL, NECTIN2, CAPN1, SCARB1, BPIFB2, AGT, C4A, GPT2, SLC6A8, SBF1, STRN4, A2M, ATXN2L, ITIH3, PLXNB1, HS6ST1, SOAT2, AXIN2, PCSK9, F2, SSTR5,
COL27A1, CP, TMEM259, SLC26A6, DHCR24, NOMO1, FGFR4, HYAL1, GAA, APLP2, PKD1P5, ANAPC2, HNF4A, EPHX1, LSS, RUSF1, PPP6R2, MATN3, APOA2, ARHGEF16, CRLF1, NOMO2, KIAA2013, ENTPD6, ACSS3,
SERPINA1, ASGR2, PLXNB2, SLC16A3, PCNX3, SEMA4G, PIGZ, NOP9, AMBP, TAOK2, TRPC4AP, SERPINF2, VWCE, ZNRF3, EPHB4, SLC17A9, RRBP1, UPF1, TMEM94, ISM2, SLC38A10, IGFBP1, ERF, AHCY, CRYAA,
TM9SF4, IGF2, ATG9A, APOM, RAB17, MLXIPL, NKD1, C2orf72, GNB2, SLC4A2, MST1, MST1P2, APOB, SEPTIN9, AJUBA, ASPSCR1, PTTG1IP, C4B_2, SLC39A7, MINK1, ENTPD2, RP11-958N24.1, DHCR7, PC, CTDSP1,
PCYT2, TM4SF5, PLOD1, CHPF, FGL1, MOGS, SNTB1, SKIC2, NUCB1, GPC3, SERPINA7, C5, PRODH2, RELN, ASGR1, G6PC1, RP11-903H12.5, SLC13A5, SP5, ARFGAP1, LGALS3BP, RTKN, SERPINF1, ALDH4A1, MMP15,
SLC22A31, NR5A1, CCDC183, ADGRG6, RBCK1, AGFG2, RFNG, SDF4, DHRS2, CPSF1, HGFAC, LAMA5, C3, SERPIND1, PBX2, SCAP, SLC39A14, PAH, CFI, ACIN1, POR, ALB, CABIN1, APOH, FGFR3

Set: Limb-body wall complex
